Therapeutic Target Database, preclinical target

Drugs by highest clinical status
Patented: US10065972, Example 560 (inhibitor); US8933095, 1 (inhibitor); US10065972, Example 281 (inhibitor); US8933095, 16 (inhibitor); US10065972, Example 396 (inhibitor); US8933095, 18 (inhibitor); US8933095, 14 (inhibitor)
Preclinical: PF-04859989; BFF-122; (S)-4-(Ethylsulfonyl)benzoylalanine

Function: Transaminase with broad substrate specificity. Has transaminase activity towards aminoadipate, kynurenine, methionine and glutamate. Shows activity also towards tryptophan, aspartate and hydroxykynurenine. Accepts a variety of oxo-acids as amino- group acceptors, with a preference for 2-oxoglutarate, 2- oxocaproic acid, phenylpyruvate and alpha-oxo-gamma-methiol butyric acid. Can also use glyoxylate as amino-group acceptor (in vitro).
EC number: EC 2.6.1.39
Class: Transaminase
Synonyms: Kynurenineoxoglutarate transaminase II; Kynurenineoxoglutarate transaminase 2; Kynurenineoxoglutarate aminotransferase II; Kynurenine/alphaaminoadipate aminotransferase, mitochondrial; Kynurenine aminotransferase II; KAT/AadAT; Alphaaminoadipate aminotransferase; AadAT; 2aminoadipate transaminase; 2aminoadipate aminotransferase
Gene: AADAT
Target: Kynurenine oxoglutarate transaminase II (AADAT)
